# DIAPH1-AS1

Organism: Homo sapiens
Source: Enrichr library lncHUB lncRNA Co-Expression
Set type: genes whose expression correlates most with the named gene across public RNA-seq samples
Resource: https://amp.pharm.mssm.edu/lnchub/

Genes (100):
- TAS2R46 (taste 2 receptor member 46)
- AGO3 (argonaute RISC catalytic component 3)
- ARL17B (ARF like GTPase 17B)
- TAS2R20 (taste 2 receptor member 20)
- SUMO4 (small ubiquitin like modifier 4)
- BTBD18 (BTB domain containing 18)
- ZNF451 (zinc finger protein 451)
- RC3H1 (ring finger and CCCH-type domains 1)
- ZNF518A (zinc finger protein 518A)
- TYW5 (tRNA-yW synthesizing protein 5)
- ARL17A (ARF like GTPase 17A)
- C6orf163 (chromosome 6 open reading frame 163)
- ANKRD36B (ankyrin repeat domain 36B)
- AGO4 (argonaute RISC component 4)
- NUTM2G (NUT family member 2G)
- CD160 (CD160 molecule)
- TAS2R13 (taste 2 receptor member 13)
- TAS2R50 (taste 2 receptor member 50)
- TAS2R3 (taste 2 receptor member 3)
- ZNF852 (zinc finger protein 852)
- EBLN2 (endogenous Bornavirus like nucleoprotein 2)
- TAS2R4 (taste 2 receptor member 4)
- MDM4 (MDM4 regulator of p53)
- GDAP2 (ganglioside induced differentiation associated protein 2)
- ANKRD44 (ankyrin repeat domain 44)
- ANKRD36 (ankyrin repeat domain 36)
- HMBOX1 (homeobox containing 1)
- TSSK4 (testis specific serine kinase 4)
- ZNF141 (zinc finger protein 141)
- VPS13C (vacuolar protein sorting 13 homolog C)
- ANKRD36C (ankyrin repeat domain 36C)
- POU5F2 (POU domain class 5, transcription factor 2)
- LRRC37A (leucine rich repeat containing 37A)
- C11orf65 (chromosome 11 open reading frame 65)
- HAPSTR1 (HUWE1 associated protein modifying stress responses)
- ZNF782 (zinc finger protein 782)
- MAP3K2 (mitogen-activated protein kinase kinase kinase 2)
- TAS2R19 (taste 2 receptor member 19)
- REL (REL proto-oncogene, NF-kB subunit)
- SREK1 (splicing regulatory glutamic acid and lysine rich protein 1)
- PROX2 (prospero homeobox 2)
- OGT (O-linked N-acetylglucosamine (GlcNAc) transferase)
- SMG1 (SMG1 nonsense mediated mRNA decay associated PI3K related kinase)
- SHPRH (SNF2 histone linker PHD RING helicase)
- TAS2R43 (taste 2 receptor member 43)
- GCNT7 (glucosaminyl (N-acetyl) transferase family member 7)
- SPDYE21 (speedy/RINGO cell cycle regulator family member E21)
- BDP1 (BDP1 general transcription factor IIIB subunit)
- TAS2R31 (taste 2 receptor member 31)
- SPDYE9 (speedy/RINGO cell cycle regulator family member E9)
- SPDYE6 (speedy/RINGO cell cycle regulator family member E6)
- NPIPB9 (nuclear pore complex interacting protein family member B9)
- USP15 (ubiquitin specific peptidase 15)
- UBN2 (ubinuclein 2)
- SPDYE1 (speedy/RINGO cell cycle regulator family member E1)
- SPDYE2B (speedy/RINGO cell cycle regulator family member E2B)
- ATXN3 (ataxin 3)
- TAS2R30 (taste 2 receptor member 30)
- GPR18 (G protein-coupled receptor 18)
- ATAD2B (ATPase family AAA domain containing 2B)
- SPDYE2 (speedy/RINGO cell cycle regulator family member E2)
- HELZ (helicase with zinc finger)
- INO80D (INO80 complex subunit D)
- ZNF292 (zinc finger protein 292)
- SPDYE16 (speedy/RINGO cell cycle regulator family member E16)
- MBD5 (methyl-CpG binding domain protein 5)
- ANKAR (ankyrin and armadillo repeat containing)
- N4BP2L2 (NEDD4 binding protein 2 like 2)
- CCDC200 (coiled-coil domain containing 200)
- KMT2C (lysine methyltransferase 2C)
- NFAT5 (nuclear factor of activated T cells 5)
- GPR52 (G protein-coupled receptor 52)
- BAZ2B (bromodomain adjacent to zinc finger domain 2B)
- HYCC2 (hyccin PI4KA lipid kinase complex subunit 2)
- OCLM
- ZBTB37 (zinc finger and BTB domain containing 37)
- PHIP (PHIP subunit of CUL4-Ring ligase complex)
- DDHD1 (DDHD domain containing 1)
- ZNF808 (zinc finger protein 808)
- ZNF460 (zinc finger protein 460)
- TET2 (tet methylcytosine dioxygenase 2)
- VPS13B (vacuolar protein sorting 13 homolog B)
- TMPPE (transmembrane protein with metallophosphoesterase domain)
- ANKRD61 (ankyrin repeat domain 61)
- ZNF81 (zinc finger protein 81)
- HELB (DNA helicase B)
- SPATA31G1 (SPATA31 subfamily G member 1)
- SPDYE5 (speedy/RINGO cell cycle regulator family member E5)
- LCOR (ligand dependent nuclear receptor corepressor)
- MYSM1 (Myb like, SWIRM and MPN domains 1)
- SLC60A2 (solute carrier family 60 member 2)
- GPATCH2L (G-patch domain containing 2 like)
- PUS7L (pseudouridine synthase 7 like)
- BIRC6 (baculoviral IAP repeat containing 6)
- NKTR (natural killer cell triggering receptor)
- USP34 (ubiquitin specific peptidase 34)
- ZNF207 (zinc finger protein 207)
- ARID1B (AT-rich interaction domain 1B)
- PHC3 (polyhomeotic homolog 3)
- TNRC6B (trinucleotide repeat containing adaptor 6B)
